Cell type: Luminal epithelial cells
Species: Homo sapiens
Database: PanglaoDB
Organ: Mammary gland
Germ layer: Ectoderm

Canonical markers (48):
SLC12A2 AQP5 FGG FGFR2 PTH1R KRT8 STC2 KLK3 BTG1 PROM1 AREG ATP7B MUC1 AGR2 SAA2 PGR SERPINB3 KRT19 AR WNT5A CLDN4 ANXA1 CD74 FGFR4 SERPINA1
LTF SERPINB4 AQP3 PIP RUNX1 CDH1 KRT18 ESR1 CEBPD UXT HMGA1 SYTL2 KRT23 DDR1 HIF1A LCN2 SLPI TNFSF10 WFDC2 ANKRD30A CD9 ANPEP ATP2C2
